microRNA set: rRNA export from nucleus
Species: Mus musculus
Database: miEAA, miRPathDB GO Biological process mature

microRNAs (3):
- mmu-miR-206-3p
- mmu-miR-222-3p
- mmu-miR-1a-3p
